# developmental growth

Organism: Mus musculus
Source: miEAA, miRPathDB GO Biological process mature

microRNAs (6):
mmu-miR-133b-3p mmu-miR-135a-5p mmu-miR-135b-5p mmu-miR-27a-5p mmu-miR-3058-5p mmu-miR-708-5p
